Organism: Rattus norvegicus
Source: Gene Ontology annotations
Aspect: biological process
Evidence codes: IMP mutant phenotype; ISO sequence orthology

Genes annotated directly (3):
- Btk (Bruton tyrosine kinase): involved in, IMP PMID:28352114
- Saal1 (serum amyloid A-like 1): acts upstream of or within, ISO
- Tnf (tumor necrosis factor): acts upstream of or within, ISO

GO term: positive regulation of synoviocyte proliferation
Any process that activates or increases the frequency, rate or extent of synoviocyte proliferation.
Identifier: GO:1901647
Synonyms: up regulation of synoviocyte proliferation; up-regulation of synoviocyte proliferation; upregulation of synoviocyte proliferation
Parent terms: is a positive regulation of epithelial cell proliferation; is a regulation of synoviocyte proliferation
Regulates: positively regulates synoviocyte proliferation
